Organism: Homo sapiens
Source: Probes & Drugs

Targets (5):
- HASPIN (histone H3 associated protein kinase): biochemical pActivity 6.0
- MAP4K2 (mitogen-activated protein kinase kinase kinase kinase 2): biochemical pActivity 6.03
- CCNC (cyclin C): biochemical pActivity 8.65
- CDK8 (cyclin dependent kinase 8): biochemical pActivity 8.65
- CDK19 (cyclin dependent kinase 19): biochemical pActivity 7.46; cellular pActivity 6.98

Compound: Senexin C
